microRNA set: MBTPS2
Species: Homo sapiens
Database: miEAA, NPInter mature

microRNAs (46):
- hsa-miR-590-3p
- hsa-miR-922
- hsa-miR-30d-3p
- hsa-miR-3121-3p
- hsa-miR-616-3p
- hsa-miR-520h
- hsa-miR-497-3p
- hsa-miR-875-3p
- hsa-miR-519c-3p
- hsa-miR-3133
- hsa-miR-219a-1-3p
- hsa-miR-3136-5p
- hsa-miR-138-1-3p
- hsa-miR-142-3p
- hsa-miR-7-2-3p
- hsa-miR-380-3p
- hsa-miR-144-3p
- hsa-miR-3151-5p
- hsa-miR-30a-3p
- hsa-miR-204-5p
- hsa-miR-30e-3p
- hsa-miR-653-5p
- hsa-miR-561-3p
- hsa-miR-1267
- hsa-miR-7-1-3p
- hsa-miR-548o-3p
- hsa-miR-200c-3p
- hsa-miR-211-5p
- hsa-miR-373-3p
- hsa-miR-429
- hsa-miR-93-3p
- hsa-miR-130b-3p
- hsa-miR-130a-3p
- hsa-miR-622
- hsa-miR-520g-3p
- hsa-miR-140-3p
- hsa-miR-4320
- hsa-miR-128-3p
- hsa-miR-4291
- hsa-miR-519b-3p
- hsa-miR-10b-3p
- hsa-miR-34b-3p
- hsa-miR-200b-3p
- hsa-miR-1226-3p
- hsa-miR-579-3p
- hsa-miR-1299
